Organism: Homo sapiens
Source: Alliance of Genome Resources disease annotations
Evidence codes: IAGP association of genotype and phenotype

Associated genes (1):
- MAP3K7 (mitogen-activated protein kinase kinase kinase 7): implicated, IAGP PMID:27426734; IAGP

Disease: mitral valve insufficiency
Backflow of blood from the LEFT VENTRICLE into the LEFT ATRIUM due to imperfect closure of the MITRAL VALVE. This can lead to mitral valve regurgitation.
Identifier: DOID:11502
Synonyms: congenital insufficiency of mitral valve; congenital mitral insufficiency; congenital mitral malformation; congenital mitral regurgitation; mitral incompetence; mitral insufficiency
Parent terms: is a mitral valve disease
